Set: MP_INCREASED_IGG3_LEVEL
Species: Mus musculus
Database: MSigDB 2026.2.Mm, Mammalian Phenotype Ontology
Description: greater than normal immunoglobulin class G3 level
Exact source: MP:0008502

Members (34):
Rgs13, Fcgr2b, Dok3, Tnfrsf21, Lgals2, Niban3, Ighm, Fcmr, Cd40, Tyrobp, Ifit2, Fas, Abcb1a, Tnip1, Pip4k2c, Cd81, Il13ra1, Birc3, Clec4a2, Pld4, Samsn1, Zc3h12a, Pdcd1, Cd1d1, Ptpn22,
Lck, Dlk1, Ch25h, Esr1, Icos, Gapt, Cd209b, Mbl1, Sh2b2
